# LARGE INTESTINE

Organism: Homo sapiens
Source: Enrichr library TISSUES Experimental 2025
Set type: genes or proteins expressed in a tissue or cell type
Resource: https://tissues.jensenlab.org/Search

Genes (917):
A2M, ABCA12, ABCC12, ABCC2, ABCF1, ABCG4, ABCG8, ABHD2, ABRA, ACADVL, ACER1, ACO2, ACOT6, ADAD1, ADAD2, ADAM29, ADAM30, ADAMTSL2, ADGRG3, ADGRG4, ADIG, AFM, AGBL1, AGRP, AGTR2,
AIM2, AIRE, AJAP1, AKAIN1, ALLC, ALOXE3, AMDHD1, AMTN, AMZ1, ANAPC16, ANGPTL3, ANGPTL4, ANKRD13D, ANKRD20A1, ANKRD33B, ANKRD34B, ANKUB1, ANP32B, AOC2, AP1G1, APOA5, APOBR, APOL5, AQP9, ARCN1,
ARHGAP40, ARRDC3, ARRDC4, ASIC2, ASTL, ATF7IP, ATN1, ATP13A2, ATP1B1, ATP1B4, ATP2A1, ATP5F1A, ATP5PD, ATP6V0E1, ATP8B3, ATXN3L, B4GALNT2, BAAT, BANF2, BDNF, BEGAIN, BEND4, BEST3, BEX3, BIRC7,
BMP2, BMPR1B, BPIFB6, BRINP2, BSPH1, BTG1, C1QL2, C1QTNF4, C1R, C4A, C4B, C8B, CABP5, CABP7, CACNG1, CACNG5, CACNG7, CALCR, CALHM3, CALHM6, CALML6, CALY, CAMK1G, CANX, CAP1,
CAPZB, CASTOR2, CAVIN1, CCDC15, CCDC160, CCDC172, CCDC182, CCDC47, CCIN, CCKAR, CCL24, CCL3, CCR1, CCR9, CCT3, CD164, CD19, CD1B, CD300E, CD33, CD9, CDC42SE1, CDH17, CDH18, CDH20,
CDH8, CDHR4, CEBPZOS, CECR2, CELSR3, CES5A, CFAP157, CFAP299, CFAP47, CHRNA1, CHRNA4, CHST8, CIB3, CIMAP1B, CIMIP2A, CKB, CLCA1, CLEC4A, CLEC4C, CLIC1, CLPSL2, CLXN, CNBD2, CNN3, CNPY1,
CNTD1, CNTF, CNTN5, CNTN6, CNTNAP3B, COL20A1, COL25A1, COL6A2, COL6A3, COLEC10, COPB2, CORO1A, CORO7-PAM16, COX4I1, CPNE6, CREG1, CRH, CSRNP3, CST9, CT83, CTSE, CXCL5, DACH2, DACT2, DAPL1,
DBN1, DBNL, DBX1, DCAF5, DCAF8L1, DCC, DCST1, DCSTAMP, DDX17, DEFB115, DEFB118, DEFB121, DEFB131A, DENND1C, DENND2C, DES, DHDH, DHX58, DIRAS2, DISP3, DKK1, DLGAP2, DLST, DLX2, DLX3,
DLX4, DMRTA1, DNAAF6, DNAJC13, DNM2, DPPA2, DPYSL2, DRAXIN, DRC7, DRD1, DRD2, DRD4, DSTN, DUSP19, DYNC1LI2, DYNLL2, DYNLT5, ECH1, ECHS1, ECT2L, EDA, EDAR, EDDM3B, EEF2, EFCAB10,
EFCAB12, EFCAB3, EHMT1, EIF2S3B, EIF3CL, EIF4A1, EIF4A2, EIF4E1B, EMX1, EN1, ENAM, ENHO, ENTPD8, EPAS1, EPB41, ERCC5, ERCC6L, ERP29, ETS1, EXD1, F7, FABP5, FAM120AOS, FAM131C, FAM133A,
FAM216B, FAM221B, FAM78B, FAM9B, FBL, FBN3, FBXL13, FBXL5, FBXW12, FCAR, FCGBP, FCRLA, FFAR2, FFAR3, FGA, FGF17, FGFBP2, FGG, FITM1, FLOT1, FMO1, FNDC11, FNDC8, FOXC2, FOXD3,
FREM2, FSTL4, FXYD4, FXYD5, FZD10, GABRA4, GABRB1, GALNT5, GAPDHS, GARIN1B, GARIN4, GARIN6, GATA4, GBX2, GCSAML, GDF10, GDF15, GDF5, GGN, GJC3, GJD2, GJD4, GLIPR1L2, GLIS1, GLT6D1,
GNA13, GPR137C, GPR139, GPR150, GPR152, GPR173, GPR21, GPR22, GPR3, GPR31, GPR45, GPR63, GPR83, GPR88, GRM5, GRM7, GRXCR1, GSG1L, GSR, GSX1, GUCA1B, GUCA1C, GUCY1A2, H1-3, H1-6,
H2AP, H4C7, HAP1, HAPLN4, HBA2, HBG1, HBZ, HCRT, HDGFL2, HDX, HERC1, HES3, HESX1, HIGD1B, HLA-B, HLA-DOB, HMG20B, HMGB1, HMX2, HNRNPA1L2, HNRNPA2B1, HNRNPA3, HNRNPK, HNRNPM, HOXA1,
HOXC5, HOXD13, HS3ST5, HSD17B11, HSP90AB1, HSP90B1, HSPA1A, HSPA1B, HSPA9, HSPD1, HTR1A, HTR1D, HTR1E, IFNE, IGDCC3, IGFN1, IL13, IL1B, IL1RN, IL20RB, IL2RB, IL36B, IL5RA, IL9R, INS-IGF2,
INSYN2B, IP6K3, IQSEC3, IRX6, ITGB3, IZUMO2, IZUMO3, JOSD2, JPH3, JPH4, KANK4, KARS1, KASH5, KCNA10, KCNE5, KCNG2, KCNIP1, KCNJ16, KCNJ6, KCNN2, KCNQ3, KCTD8, KDM4E, KEL, KHDC1,
KHDC3L, KIAA0319, KIAA2012, KIF6, KIRREL3, KLF10, KLF4, KLF5, KLHDC8A, KLHL31, KLRG2, KMT2E, KRT1, KRT12, KRT13, KRT16, KRT19, KRT2, KRT25, KRT26, KRT27, KRT28, KRT3, KRT33B, KRT36,
KRT37, KRT6C, KRT72, KRT75, KRT77, KRT78, KRT79, KRT81, KRT84, KRT85, KRT86, KRTAP23-1, KRTAP24-1, KRTAP3-3, KRTAP8-1, KY, LAMP5, LAP3, LCE3D, LCE3E, LCT, LDHC, LEKR1, LENEP, LEPROTL1,
LGALS4, LGI3, LGSN, LILRA5, LINGO4, LIPC, LKAAEAR1, LMOD2, LOXHD1, LPAR3, LRAT, LRFN2, LRG1, LRIT2, LRIT3, LRRC3, LRRC38, LRRC4B, LRRC53, LRRC72, LRRC73, LRRC74A, LRTM1, LTB, LTF,
LYG2, LYPD1, LYPD2, LYZL1, LYZL2, M1AP, MAGEA11, MAGEB1, MAGEB10, MAGEB16, MAP3K19, MAP4K1, MARCHF10, MCAM, MCCD1, MCF2L2, MCHR1, MCIDAS, MCMDC2, MDC1, MDH2, MEGF11, MEIOB, METTL21C, MGAT5B,
MIER3, MINAR2, MKX, MLIP, MMP26, MPEG1, MPO, MPPED2, MPRIP, MRAP, MRFAP1, MRGPRD, MRGPRE, MRPL46, MS4A1, MS4A5, MSANTD1, MSH4, MT1F, MTMR11, MTUS2, MUC6, MYF6, MYH1, MYH8,
MYPN, NACA, NARS1, NDUFB10, NDUFC1, NEK10, NEUROG2, NEUROG3, NEXMIF, NGEF, NHLH1, NKAIN2, NKG7, NKPD1, NKX3-2, NLRP7, NLRP8, NLRP9, NME2, NOBOX, NOL4, NONO, NOP53, NOP58, NOX4,
NPB, NPIPA2, NPIPA5, NPIPA9, NPM1, NPS, NPVF, NRN1L, NSA2, NT5DC4, NTRK1, NUDC, NUMA1, NUP210L, NUPR1, NXPH1, OAZ1, ODAD3, OPRD1, OPTC, OR10Q1, OR1K1, OR2D3, OR2K2, OR2M4,
OR2T10, OR4C15, OR4C16, OR4C3, OR4K1, OR4X2, OR51G1, OR51M1, OR56B4, OR6B1, OR6K3, OR6P1, OR8D1, OR8K1, OR8U3, OR9K2, OTOL1, OTOP3, OTP, OVCH1, P2RX2, P2RY10, P4HB, PADI3, PAQR9,
PARP3, PCCA, PCDHB13, PCDHB4, PCDHB5, PCSK4, PDE11A, PDLIM7, PDXDC1, PEBP4, PET100, PFN1, PFN4, PGLYRP4, PHACTR3, PHEX, PHGR1, PIH1D2, PIWIL3, PJVK, PKD2L1, PKP1, PLA2G3, PLAAT1, PLEKHA2,
PLEKHD1, PLET1, PLG, PLPP2, PLSCR5, PNRC2, POPDC3, PPA1, PPA2, PPARG, PPEF2, PPIAL4A, PPIB, PPIL6, PPP1CA, PPP1R10, PPP1R27, PRAME, PRDX1, PRMT8, PRR30, PRR36, PRR7, PRRG3, PRSS37,
PRSS53, PRSS55, PSG3, PSG6, PSG9, PSMA6, PSMB11, PSME2, PSPC1, PTAFR, PTH2R, PXDNL, PXT1, QARS1, QRFP, RAB41, RAET1E, RAN, RAPSN, RASGEF1C, RBL2, RETNLB, RETSAT, RHBDL1, RHBDL2,
RIIAD1, RIMBP3, RIMBP3B, RIMBP3C, RIMS2, RIPPLY2, RLN3, RNF19B, RNF34, ROPN1L, RPAIN, RPL10A, RPL13A, RPL19, RPL5, RPL6, RPL7, RPL7L1, RPN1, RPN2, RPS16, RPS18, RPS19, RPS5, RPS7,
RPSA, RRBP1, RSPH10B, RTL4, RTN4RL1, RTP2, RTP5, S100A5, S100Z, SAMD15, SAMHD1, SARAF, SAXO5, SCAND3, SCN1A, SCNN1D, SCTR, SEC23A, SELENBP1, SELENOV, SERBP1, SGK3, SH2D1B, SH2D5, SHISA6,
SIGLECL1, SIM2, SIX2, SLAMF9, SLC10A4, SLC15A5, SLC22A11, SLC22A24, SLC22A25, SLC34A2, SLC35F3, SLC35F4, SLC45A1, SLC4A9, SLC52A1, SLC52A2, SLC6A15, SLC6A20, SLC6A5, SLC9C1, SLCO1A2, SLCO1B1, SLITRK2, SLITRK5, SMARCE1,
SMC1A, SMCO2, SMCO3, SMIM15, SMN2, SMTNL1, SNRNP35, SOFU1, SORBS1, SOX8, SP7, SPANXB1, SPANXN4, SPDYC, SPDYE3, SPEF1, SPINK13, SPINK6, SPMIP8, SPTBN1, SPX, SRRM3, SRRM4, SSMEM1, ST13,
STAC2, STPG3, STRC, SULT1A4, SUPT6H, SYCE3, SYCP2L, SYNM, SYT10, SYT6, SYT8, TAAR1, TAF1L, TAGLN2, TAS1R1, TBX18, TBX20, TBX22, TCF23, TCN1, TCP11X2, TDRD1, TDRD12, TENM1, TENM2,
TERB2, TG, TGM5, TH, THSD7B, TKT, TLX3, TM4SF5, TMC2, TMEM121B, TMEM132C, TMEM151A, TMEM167A, TMEM167B, TMEM17, TMEM190, TMEM207, TMEM225, TMEM233, TMEM244, TMEM252, TMEM26, TMEM266, TMEM35B, TMEM45A,
TMEM54, TMEM74, TMEM74B, TMPRSS11B, TMPRSS11F, TMPRSS12, TMPRSS9, TNFSF18, TNS1, TNXB, TOGARAM2, TOMM20L, TP53AIP1, TPI1, TPM2, TPO, TPP2, TRAM1L1, TRAP1, TRIM31, TRIM55, TRIM58, TRIML2, TRPM1, TSACC,
TSC22D3, TSNAXIP1, TTC16, TTC17, TTLL2, TUBA3D, TUFM, UBALD2, UBE2QL1, UBE2U, UBL4B, UBQLNL, UHMK1, ULBP2, UMAD1, UNC93A, UPK1A, UQCRC1, UQCRC2, UQCRFS1, URI1, USH1G, USP17L10, USP17L15, USP17L18,
USP17L20, USP17L21, UTP11, UTS2B, VCL, VIM, VIPR2, VPS35, VPS37D, VRTN, VSTM1, VWA3A, VWA5B1, VWC2, WDR72, WDR83OS, WEE2, WFDC8, WNT16, WNT2, WNT7B, WNT8A, XKR3, XKR6, XKRX,
XRCC6, XRN2, YWHAZ, ZCCHC12, ZCWPW2, ZFP91, ZFR2, ZMYND10, ZNF280A, ZNF365, ZNF488, ZNF497, ZNF667, ZNF683, ZNF804A, ZNF891, ZP2
